# nuclear cyclin-dependent protein kinase holoenzyme complex

Organism: Candida parapsilosis CDC317
Source: Gene Ontology annotations
Aspect: cellular component
Evidence codes: IEA electronic annotation

Cyclin-dependent protein kinase (CDK) complex found in the nucleus.

Genes annotated directly (2):
- CPAR2_107170 (uncharacterized protein): part of, IEA
- CPAR2_405120 (cyclin-dependent serine/threonine protein kinase): part of, IEA

Further genes annotated to more specific terms (1):
BUR2

Identifier: GO:0019908
Parent terms: is a cyclin-dependent protein kinase holoenzyme complex; is a nuclear protein-containing complex
Child terms with annotated genes: cyclin/CDK positive transcription elongation factor complex (1)
